BUD13 (Homo sapiens): relations recorded in curated interaction databases

BUD13 interacts with ABT1 (BioGRID) [PMID 33961781]; ADARB1 (BioGRID) [PMID 33961781]; AK1 (IntAct/BioGRID) [PMID 26496610]; ANKRD50 (BioGRID) [PMID 33961781]; ANOS1 (BioGRID) [PMID 33961781]; APEX1 (BioGRID) [PMID 28986522]; ARGLU1 (IntAct) [PMID 30698747]; ARMC7 (IntAct) [PMID 33509932]; BRD3 (BioGRID) [PMID 31753913]; CCDC137 (BioGRID) [PMID 33961781]; CDC5L (IntAct/BioGRID) [PMID 29395067, 33509932]; CDK8 (IntAct/BioGRID) [PMID 26496610]; CDX1 (IntAct/BioGRID) [PMID 28514442]; CPSF6 (BioGRID) [PMID 35271311]; CRIPT (IntAct) [PMID 33509932]; CRNKL1 (IntAct) [PMID 33509932]; CWC15 (IntAct) [PMID 33509932]; CWC22 (IntAct) [PMID 33509932]; CWC27 (IntAct) [PMID 33509932]; DDX23 (BioGRID) [PMID 34079125]; DHX16 (IntAct) [PMID 33509932]; DHX8 (BioGRID) [PMID 34079125]; EFTUD2 (IntAct) [PMID 33509932]; ESR1 (IntAct/BioGRID) [PMID 21182205, 31527615]; ESR2 (BioGRID) [PMID 29509190].
BUD13 interacts with EZH1 (BioGRID) [PMID 33961781]; FGF13 (BioGRID) [PMID 33961781]; FGFBP1 (BioGRID) [PMID 33961781]; GPATCH4 (IntAct/BioGRID) [PMID 28514442]; GPKOW (IntAct/BioGRID) [PMID 22365833, 25416956, 28514442, 31515488, 32296183, 33509932 and 1 more]; H1-4 (BioGRID) [PMID 33961781]; H1-6 (IntAct/BioGRID) [PMID 28514442, 33961781]; H2AC11 (BioGRID) [PMID 33961781]; H2AC13 (BioGRID) [PMID 33961781]; H2AC15 (BioGRID) [PMID 33961781]; H2AC16 (BioGRID) [PMID 33961781]; H2AC17 (BioGRID) [PMID 33961781]; H2AJ (BioGRID) [PMID 33961781]; IFI16 (BioGRID) [PMID 33961781]; ILF3 (BioGRID) [PMID 33961781]; JMJD6 (BioGRID) [PMID 33961781]; KIF14 (BioGRID) [PMID 31586073]; KIFAP3 (IntAct/BioGRID) [PMID 26496610]; KIN (BioGRID) [PMID 24140279]; LARP7 (BioGRID) [PMID 29845934]; LIN28A (BioGRID) [PMID 33961781]; LINC02910 (BioGRID) [PMID 33961781]; LYAR (BioGRID) [PMID 33961781]; MAGEB2 (BioGRID) [PMID 33961781]; MAP2K3 (BioGRID) [PMID 27684187].
BUD13 interacts with MCM7 (IntAct) [PMID 23764002]; MTA1 (BioGRID) [PMID 33961781]; MTA2 (BioGRID) [PMID 33961781]; MTA3 (BioGRID) [PMID 33961781]; MYC (BioGRID) [PMID 35013218]; MYCN (BioGRID) [PMID 35013218]; NABP2 (IntAct/BioGRID) [PMID 26496610]; NIFK (IntAct/BioGRID) [PMID 26186194, 28514442, 34079125]; NLE1 (BioGRID) [PMID 37689310]; NOL12 (IntAct/BioGRID) [PMID 26186194, 28514442, 33961781]; NOP2 (BioGRID) [PMID 33961781]; NOP56 (BioGRID) [PMID 34079125]; NPM1 (BioGRID) [PMID 33961781]; NUP43 (BioGRID) [PMID 37689310]; PAK2 (BioGRID) [PMID 33961781]; PDCD11 (BioGRID) [PMID 33961781]; PDGFB (IntAct/BioGRID) [PMID 28514442]; PHF5A (IntAct) [PMID 33509932]; PLRG1 (IntAct) [PMID 33509932]; POLR1G (BioGRID) [PMID 34079125]; PPIL2 (IntAct) [PMID 33509932]; PRKCD (IntAct/BioGRID) [PMID 26496610]; PRKRA (BioGRID) [PMID 33961781]; PRPF8 (IntAct) [PMID 33509932]; PURG (BioGRID) [PMID 33961781].
BUD13 interacts with PYHIN1 (BioGRID) [PMID 28077445]; RAD18 (BioGRID) [PMID 31076518]; RARA (BioGRID) [PMID 33961781]; RBM4 (IntAct/BioGRID) [PMID 28514442, 33961781]; RBM48 (IntAct) [PMID 33509932]; RBM4B (BioGRID) [PMID 33961781]; RBMX2 (IntAct/BioGRID) [PMID 22365833, 33509932, 33961781]; RNF113A (IntAct) [PMID 33509932]; RPL10A (BioGRID) [PMID 33961781]; RPL11 (BioGRID) [PMID 33961781]; RPL13 (BioGRID) [PMID 33961781]; RPL13A (BioGRID) [PMID 33961781]; RPL14 (IntAct/BioGRID) [PMID 26186194, 28514442, 33961781]; RPL18 (IntAct/BioGRID) [PMID 28514442]; RPL19 (BioGRID) [PMID 33961781]; RPL26L1 (BioGRID) [PMID 33961781]; RPL28 (BioGRID) [PMID 33961781]; RPL3 (BioGRID) [PMID 33961781]; RPL30 (BioGRID) [PMID 33961781]; RPL31 (BioGRID) [PMID 33961781, 34079125]; RPL36 (BioGRID) [PMID 33961781]; RPL37A (IntAct/BioGRID) [PMID 28514442, 33961781]; RPL4 (BioGRID) [PMID 33961781]; RPL7A (BioGRID) [PMID 33961781]; RPL8 (BioGRID) [PMID 33961781].
BUD13 interacts with RPLP0 (BioGRID) [PMID 33961781]; RPS14 (IntAct/BioGRID) [PMID 28514442]; RPS6 (BioGRID) [PMID 33961781, 34079125]; SCNM1 (IntAct) [PMID 33509932]; SF3B1 (IntAct) [PMID 33509932]; SF3B2 (IntAct) [PMID 33509932]; SF3B3 (IntAct) [PMID 33509932]; SF3B4 (IntAct) [PMID 33509932]; SF3B5 (IntAct) [PMID 33509932]; SF3B6 (IntAct) [PMID 33509932]; SMC5 (IntAct) [PMID 36373674]; SNIP1 (IntAct/BioGRID) [PMID 30404004, 33509932]; SNRNP200 (IntAct) [PMID 33509932]; SNRNP40 (IntAct/BioGRID) [PMID 33509932, 37689310]; SNRPB (IntAct) [PMID 33509932]; SNRPD1 (IntAct) [PMID 33509932]; SNRPD2 (IntAct) [PMID 33509932]; SNRPD3 (IntAct) [PMID 33509932]; SNRPE (IntAct) [PMID 33509932]; SNRPF (IntAct) [PMID 33509932]; SNRPG (IntAct) [PMID 33509932]; SNW1 (IntAct) [PMID 33509932]; SNX27 (BioGRID) [PMID 34315543]; SPCS1 (BioGRID) [PMID 33961781]; SRP14 (BioGRID) [PMID 33961781].
BUD13 interacts with SRPK2 (BioGRID) [PMID 26167880, 33961781]; SRRM1 (IntAct) [PMID 33509932]; SRRM2 (IntAct) [PMID 33509932]; SRSF4 (BioGRID) [PMID 33961781]; SRSF5 (BioGRID) [PMID 33961781]; SRSF6 (BioGRID) [PMID 33961781]; SURF6 (BioGRID) [PMID 33961781]; TIPARP (BioGRID) [PMID 35439318]; TMSB4Y (BioGRID) [PMID 33961781]; TOP1 (BioGRID) [PMID 35271311]; TPX2 (BioGRID) [PMID 33961781]; USP54 (BioGRID) [PMID 33961781]; WDR46 (BioGRID) [PMID 28514442, 33961781]; ZC3H18 (BioGRID) [PMID 29298432]; ZC3H3 (BioGRID) [PMID 33961781]; ZNF2 (IntAct/BioGRID) [PMID 28514442, 33961781]; ZNF467 (BioGRID) [PMID 33961781]; ZNF512 (IntAct/BioGRID) [PMID 28514442, 33961781]; ZRANB1 (BioGRID) [PMID 35944360].
BUD13 is in a complex with ACIN1 (CORUM) [PMID 12226669]; ALYREF (CORUM) [PMID 12226669]; AQR (CORUM) [PMID 12226669]; BCAS2 (CORUM) [PMID 12226669]; BUD31 (CORUM) [PMID 12226669]; CACTIN (CORUM) [PMID 12226669]; CD2BP2 (CORUM) [PMID 12226669]; CDC40 (CORUM) [PMID 12226669]; CDC5L (CORUM) [PMID 12226669]; CDK12 (CORUM) [PMID 12226669]; CFAP20 (CORUM) [PMID 12226669]; CIRBP (CORUM) [PMID 12226669]; CPSF6 (CORUM) [PMID 12226669]; CRNKL1 (CORUM) [PMID 12226669]; CTNNBL1 (CORUM) [PMID 12226669]; CWC15 (CORUM) [PMID 12226669]; CWC22 (CORUM) [PMID 12226669]; DDX17 (CORUM) [PMID 12226669]; DDX23 (CORUM) [PMID 12226669]; DDX39B (CORUM) [PMID 12226669]; DDX3X (CORUM) [PMID 12226669]; DDX41 (CORUM) [PMID 12226669]; DDX46 (IntAct/CORUM) [PMID 12226669, 14681455, 30765414, 31744343]; DDX5 (CORUM) [PMID 12226669]; DHX15 (CORUM) [PMID 12226669].
BUD13 is in a complex with DHX16 (CORUM) [PMID 12226669]; DHX38 (CORUM) [PMID 12226669]; DHX8 (CORUM) [PMID 12226669]; DHX9 (CORUM) [PMID 12226669]; DNAJC8 (CORUM) [PMID 12226669]; EFTUD2 (CORUM) [PMID 12226669]; EIF4A3 (CORUM) [PMID 12226669]; ESS2 (CORUM) [PMID 12226669]; HTATSF1 (IntAct/CORUM) [PMID 12226669, 14681455, 30765414, 31744343]; IGF2BP3 (CORUM) [PMID 12226669]; IK (CORUM) [PMID 12226669]; ISY1 (CORUM) [PMID 12226669]; LSM2 (CORUM) [PMID 12226669]; LSM3 (CORUM) [PMID 12226669]; LSM4 (CORUM) [PMID 12226669]; LSM6 (CORUM) [PMID 12226669]; LSM7 (CORUM) [PMID 12226669]; LUC7L3 (CORUM) [PMID 12226669]; MAGOH (CORUM) [PMID 12226669]; MFAP1 (CORUM) [PMID 12226669]; MOV10 (CORUM) [PMID 12226669]; MTREX (CORUM) [PMID 12226669]; NCBP1 (CORUM) [PMID 12226669]; NCBP2 (CORUM) [PMID 12226669]; NUDT21 (CORUM) [PMID 12226669].
BUD13 is in a complex with PABPC1 (CORUM) [PMID 12226669]; PAXBP1 (CORUM) [PMID 12226669]; PHF5A (IntAct) [PMID 14681455, 30765414, 31744343]; PLRG1 (CORUM) [PMID 12226669]; PPIE (CORUM) [PMID 12226669]; PPIH (CORUM) [PMID 12226669]; PPIL1 (CORUM) [PMID 12226669]; PPIL2 (CORUM) [PMID 12226669]; PPIL3 (CORUM) [PMID 12226669]; PPM1G (CORUM) [PMID 12226669]; PPWD1 (CORUM) [PMID 12226669]; PRP4K (CORUM) [PMID 12226669]; PRPF18 (CORUM) [PMID 12226669]; PRPF19 (CORUM) [PMID 12226669]; PRPF3 (CORUM) [PMID 12226669]; PRPF31 (CORUM) [PMID 12226669]; PRPF4 (CORUM) [PMID 12226669]; PRPF40A (CORUM) [PMID 12226669]; PRPF6 (CORUM) [PMID 12226669]; PRPF8 (CORUM) [PMID 12226669]; PUF60 (CORUM) [PMID 12226669]; RBM15 (CORUM) [PMID 12226669]; RBM17 (CORUM) [PMID 12226669]; RBM22 (CORUM) [PMID 12226669]; RBM25 (CORUM) [PMID 12226669].
BUD13 is in a complex with RBM39 (CORUM) [PMID 12226669]; RBM8A (CORUM) [PMID 12226669]; RBMX2 (IntAct) [PMID 14681455, 30765414, 31744343]; RNPS1 (CORUM) [PMID 12226669]; SART1 (CORUM) [PMID 12226669]; SF1 (CORUM) [PMID 12226669]; SF3A1 (IntAct/CORUM) [PMID 12226669, 14681455, 30765414, 31744343]; SF3A2 (IntAct/CORUM) [PMID 12226669, 14681455, 30765414, 31744343]; SF3A3 (IntAct/CORUM) [PMID 12226669, 14681455, 30765414, 31744343]; SF3B1 (IntAct/CORUM) [PMID 12226669, 14681455, 30765414, 31744343]; SF3B2 (IntAct/CORUM) [PMID 12226669, 14681455, 30765414, 31744343]; SF3B3 (IntAct/CORUM) [PMID 12226669, 14681455, 30765414, 31744343]; SF3B4 (IntAct/CORUM) [PMID 12226669, 14681455, 30765414, 31744343]; SF3B5 (IntAct) [PMID 14681455, 30765414, 31744343]; SF3B6 (IntAct/CORUM) [PMID 12226669, 14681455, 30765414, 31744343]; SLU7 (CORUM) [PMID 12226669]; SMNDC1 (CORUM) [PMID 12226669]; SMU1 (CORUM) [PMID 12226669]; SNIP1 (IntAct) [PMID 14681455, 30765414, 31744343]; SNRNP200 (CORUM) [PMID 12226669]; SNRNP27 (CORUM) [PMID 12226669]; SNRNP40 (CORUM) [PMID 12226669]; SNRNP70 (CORUM) [PMID 12226669]; SNRPA (CORUM) [PMID 12226669]; SNRPA1 (IntAct/CORUM) [PMID 12226669, 14681455, 30765414, 31744343].
BUD13 is in a complex with SNRPB (IntAct/CORUM) [PMID 12226669, 14681455, 30765414, 31744343]; SNRPB2 (IntAct/CORUM) [PMID 12226669, 14681455, 30765414, 31744343]; SNRPC (CORUM) [PMID 12226669]; SNRPD1 (IntAct/CORUM) [PMID 12226669, 14681455, 30765414, 31744343]; SNRPD2 (IntAct/CORUM) [PMID 12226669, 14681455, 30765414, 31744343]; SNRPD3 (IntAct/CORUM) [PMID 12226669, 14681455, 30765414, 31744343]; SNRPE (IntAct/CORUM) [PMID 12226669, 14681455, 30765414, 31744343]; SNRPF (IntAct/CORUM) [PMID 12226669, 14681455, 30765414, 31744343]; SNRPG (IntAct/CORUM) [PMID 12226669, 14681455, 30765414, 31744343]; SNU13 (CORUM) [PMID 12226669]; SNW1 (CORUM) [PMID 12226669]; SPEN (CORUM) [PMID 12226669]; SRRM1 (CORUM) [PMID 12226669]; SRRM2 (CORUM) [PMID 12226669]; SRRT (CORUM) [PMID 12226669]; SRSF1 (CORUM) [PMID 12226669]; SRSF11 (CORUM) [PMID 12226669]; SRSF2 (CORUM) [PMID 12226669]; SRSF3 (CORUM) [PMID 12226669]; SRSF4 (CORUM) [PMID 12226669]; SRSF5 (CORUM) [PMID 12226669]; SRSF6 (CORUM) [PMID 12226669]; SRSF7 (CORUM) [PMID 12226669]; SRSF9 (CORUM) [PMID 12226669]; SYF2 (CORUM) [PMID 12226669].
BUD13 is in a complex with TCERG1 (CORUM) [PMID 12226669]; TFIP11 (CORUM) [PMID 12226669]; THOC1 (CORUM) [PMID 12226669]; THOC2 (CORUM) [PMID 12226669]; THOC3 (CORUM) [PMID 12226669]; THOC5 (CORUM) [PMID 12226669]; THOC6 (CORUM) [PMID 12226669]; THOC7 (CORUM) [PMID 12226669]; TRA2B (CORUM) [PMID 12226669]; TRIR (CORUM) [PMID 12226669]; TXNL4A (CORUM) [PMID 12226669]; U2AF1 (CORUM) [PMID 12226669]; U2AF2 (CORUM) [PMID 12226669]; U2SURP (CORUM) [PMID 12226669]; USP39 (CORUM) [PMID 12226669]; VIRMA (CORUM) [PMID 12226669]; WBP11 (CORUM) [PMID 12226669]; WTAP (CORUM) [PMID 12226669]; XAB2 (CORUM) [PMID 12226669]; ZNF207 (CORUM) [PMID 12226669].